Vectrevirus K1E: curated Gene Ontology annotations
Source: UniProt-GOA
Evidence codes: EXP inferred from experiment

endo-alpha-(2,8)-sialidase activity (molecular function, GO:0016996)
- GP90 (Tail spike protein): enables, EXP PMID:11994155; enables, EXP PMID:7626018
